C14orf2
Homo sapiens, miEAA, NPInter mature

microRNAs (39):
- hsa-miR-101-3p
- hsa-miR-103a-2-5p
- hsa-miR-107
- hsa-miR-1245a
- hsa-miR-130b-3p
- hsa-miR-148a-3p
- hsa-miR-148b-3p
- hsa-miR-152-3p
- hsa-miR-186-3p
- hsa-miR-1909-3p
- hsa-miR-205-3p
- hsa-miR-2278
- hsa-miR-24-2-5p
- hsa-miR-300
- hsa-miR-3116
- hsa-miR-3174
- hsa-miR-323a-3p
- hsa-miR-33b-3p
- hsa-miR-370-3p
- hsa-miR-378a-3p
- hsa-miR-381-3p
- hsa-miR-424-3p
- hsa-miR-4276
- hsa-miR-452-3p
- hsa-miR-455-3p
- hsa-miR-4644
- hsa-miR-4782-5p
- hsa-miR-486-3p
- hsa-miR-489-3p
- hsa-miR-493-5p
- hsa-miR-501-3p
- hsa-miR-515-3p
- hsa-miR-519e-3p
- hsa-miR-550a-5p
- hsa-miR-553
- hsa-miR-582-3p
- hsa-miR-665
- hsa-miR-936
- hsa-miR-944
